muscle cell of A1-7 lateral transverse muscle 1
Drosophila melanogaster, Alliance of Genome Resources curated wild-type expression

Any muscle cell (FBbt:00005074) that is part of some A1-7 lateral transverse muscle 1 (FBbt:00058453).

Identifier: FBbt:00000627
Synonyms: A1-7 LT1 cell; A1-7 pet1 cell; muscle cell of A1-7 pleural external transverse 1
Parent terms: is a A1-7 lateral transverse muscle cell; is a muscle cell of lateral transverse muscle 1; part of A1-7 lateral transverse muscle 1
Child terms with annotated genes: muscle cell of abdominal 1 lateral transverse muscle 1 (3); muscle cell of abdominal 2 lateral transverse muscle 1 (2); muscle cell of abdominal 7 lateral transverse muscle 1 (4)

Genes expressed here (2):
- ko (knockout): (embryonic stage 17, RNA in situ) PMID:9311990; (embryonic stage 16, RNA in situ) PMID:9311990; 1 more
- Wnt5 (Wnt oncogene analog 5): (embryonic stage 16, immunohistochemistry) PMID:22403643; (embryonic stage 16, RNA in situ) PMID:22403643

Further genes annotated to more specific terms (4):
htl drl Con ap
